Organism: Homo sapiens
Source: Enrichr library PheWeb 2019
Set type: genes mapped to variants associated with a trait
Resource: http://pheweb.sph.umich.edu/

Genes (23):
AL133318.1, ANO4, CARMIL1, CDKAL1, CFAP410, CRACD, CTTNBP2, DAO, FAM3C, HLA-DRB5, HNRNPU, MCPH1, NTM, OASL, PFKL, RBM10, RGN, RIPOR2, SCARB1, SSH1, TOPAZ1, TPK1, UBE2U

Gene list: Staphylococcus infections
